# TBA (M72.1)

Organism: Homo sapiens
Source: Blood transcription modules (Li and others, 2014)

Genes (17):
AP5M1 ARID4B BZW1 CCNC DEK ERBIN FMR1 G3BP2 IMPA1 ITSN2 MBNL1 NEK7 PLEKHF2 PPP1R12A SACM1L SP3 VPS4B
